# GOBP_CIRCULATORY_SYSTEM_PROCESS

Organism: Homo sapiens
Source: MSigDB 2026.2.Hs, GO biological process

circulatory system process

Members (562):
ABAT, ABCA2, ABCB1, ABCC1, ABCC2, ABCC3, ABCC4, ABCC5, ABCC8, ABCC9, ABCG2, ABL1, ACE, ACE2, ACSM3, ACTC1, ACVRL1, ADAMTS16, ADCY10, ADCY6, ADIPOQ, ADM, ADM2, ADM5, ADORA1,
ADORA2A, ADORA2B, ADORA3, ADRA1A, ADRA1B, ADRA1D, ADRA2A, ADRA2B, ADRA2C, ADRB1, ADRB2, ADRB3, AGER, AGT, AGTR1, AGTR2, AGTRAP, AKAP12, AKAP9, AMOT, ANGPT1, ANK2, ANPEP, APELA, APLN,
APOE, APP, ASPH, ATP1A1, ATP1A2, ATP1A3, ATP1A4, ATP1B1, ATP1B2, ATP2A1, ATP2A2, ATP2A3, ATP2B1, ATP2B2, ATP2B3, ATP2B4, ATP6AP2, ATP8A1, AVP, AVPR1A, AVPR1B, AVPR2, AZU1, BCR, BDKRB1,
BDKRB2, BIN1, BMP10, BMP6, BMPR2, BRS3, C2CD4A, C2CD4B, C3AR1, CACNA1C, CACNA1D, CACNA1G, CACNA1H, CACNA2D1, CACNB2, CALCA, CALHM5, CALM1, CALM2, CALM3, CAMK2D, CARTPT, CASQ2, CASR, CAV1,
CAV3, CD36, CD38, CDC42, CDH5, CEACAM1, CELF2, CHGA, CHRM2, CLDN5, CLIC2, CMA1, COL1A2, CORIN, CPA3, CPS1, CRP, CSRP3, CTNNA3, CTNNBIP1, CTSG, CTSZ, CXADR, CXCL10, CXCL12,
CYB5R3, CYBA, CYP11B1, CYP11B2, CYP2J2, CYP4F2, DDAH1, DES, DLG1, DLL1, DMD, DMPK, DNM1L, DOCK4, DOCK5, DRD1, DRD2, DRD3, DRD5, DSC2, DSG2, DSP, ECE1, EDN1, EDN2,
EDN3, EDNRA, EDNRB, EHD3, EHF, ELN, EMILIN1, EMILIN2, ENG, ENPEP, EPO, ERAP1, ERAP2, F2R, F2RL1, F5, FAAH, FABP5, FBN1, FERMT2, FFAR3, FGA, FGB, FGF12, FGF13,
FGFBP3, FGG, FKBP1A, FKBP1B, FKBP1C, FLNA, FLVCR2, FOXN4, FXYD1, FYN, GAB1, GATA4, GATA6, GCGR, GCH1, GCLC, GCLM, GHRL, GJA1, GJA5, GJC1, GJD3, GLP1R, GLRX3, GNA11,
GNA12, GNA13, GNB3, GPD1L, GPER1, GPR37L1, GPR4, GPX1, GRK2, GSK3A, GSN, GSTM2, GSTO1, HCN1, HCN3, HCN4, HRC, HRH1, HRH2, HSD11B2, HSP90AA1, HSPB7, HTR1A, HTR1B, HTR1D,
HTR2A, HTR2B, HTR7, ID2, INS, INSR, IRX3, ISL1, ITGA1, ITGA4, ITGA9, ITGB1, ITGB1BP1, JPH1, JPH2, JPH3, JPH4, JUP, KAT2B, KCNA5, KCND2, KCND3, KCNE1, KCNE2, KCNE3,
KCNE4, KCNE5, KCNH2, KCNH6, KCNIP1, KCNIP2, KCNJ12, KCNJ2, KCNJ3, KCNJ5, KCNJ8, KCNK3, KCNMA1, KCNMB2, KCNMB4, KCNN2, KCNQ1, KEL, KL, KLF2, KLK1, KLK2, KLK3, KNG1, LEP,
LEPR, LNPEP, LPA, LRP1, LRP2, LRP3, LRP5, MAP2K1, MC3R, MFSD2A, MIR1-1, MIR133A1, MIR138-1, MIR153-1, MIR17, MIR199A1, MIR19A, MIR200C, MIR208A, MIR21, MIR23A, MIR26A1, MIR27B, MIR30E, MIR328,
MIR448, MIR92A1, MME, MMP2, MRGPRD, MTNR1B, MYBPC3, MYH6, MYH7, MYH7B, MYL2, MYL3, MYL4, MYL7, MYL9, MYLK, MYLK2, MYOF, NEDD4L, NHERF1, NKX2-5, NMU, NOS1, NOS1AP, NOS2,
NOS3, NOX1, NOX4, NPFF, NPPA, NPPB, NPR1, NPR2, NPR3, NPY, NR2F2, NTSR1, OCLN, OLR1, OR51E2, OXGR1, OXT, OXTR, P2RX1, P2RX4, P2RY1, P2RY2, PCSK5, PDE1C, PDE2A,
PDE3A, PDE4B, PDE4D, PECAM1, PER2, PIEZO2, PIK3C2A, PIK3CA, PIK3CG, PKP2, PLCB3, PLEC, PLN, PLVAP, POMC, POPDC2, POSTN, PPARA, PPARD, PPARG, PPCS, PRCP, PREP, PRKAA1, PRKACA,
PRKG1, PTGIR, PTGS1, PTGS2, PTPN1, PTPN11, PTPRJ, QRFP, RAMP2, RAMP3, RANGRF, RAP1GDS1, RARRES2, RASL10B, REN, RENBP, RGS2, RGS4, RNF207, RNLS, ROCK1, ROCK2, RYR2, S100A1, SCARB1,
SCN10A, SCN11A, SCN1A, SCN1B, SCN2A, SCN2B, SCN3A, SCN3B, SCN4A, SCN4B, SCN5A, SCN7A, SCN8A, SCN9A, SCNN1A, SCNN1B, SCNN1D, SCNN1G, SCPEP1, SERPINF2, SERPING1, SGCD, SGCG, SGCZ, SGK1,
SH3GL2, SHOX2, SLC12A2, SLC13A3, SLC15A2, SLC16A1, SLC16A12, SLC16A2, SLC16A7, SLC19A1, SLC1A1, SLC1A2, SLC1A3, SLC1A4, SLC1A5, SLC22A1, SLC22A2, SLC22A3, SLC22A5, SLC22A8, SLC24A3, SLC27A1, SLC27A4, SLC28A2, SLC29A1,
SLC29A2, SLC29A4, SLC2A1, SLC2A10, SLC2A13, SLC2A3, SLC2A4, SLC2A5, SLC38A1, SLC38A2, SLC38A3, SLC38A5, SLC3A2, SLC44A1, SLC4A3, SLC4A4, SLC4A8, SLC5A1, SLC5A3, SLC5A5, SLC5A6, SLC6A1, SLC6A13, SLC6A17, SLC6A20,
SLC6A4, SLC6A6, SLC6A9, SLC7A1, SLC7A2, SLC7A3, SLC7A5, SLC7A8, SLC8A1, SLC8A2, SLC8A3, SLC9A1, SLCO1C1, SLCO2B1, SLCO3A1, SLIT2, SMAD3, SMAD7, SMTNL1, SNTA1, SNX5, SOD1, SOD2, SPRY1, SPTBN4,
SPX, SRC, SRI, STC1, STUB1, SUMO1, SVEP1, TAC1, TAC3, TAC4, TACR1, TACR2, TACR3, TBC1D8, TBX18, TBX2, TBX5, TBXA2R, TBXAS1, TCAP, TEK, TFRC, TGFB1, TGFB2, TH,
TJP1, TJP2, TJP3, TMEM161B, TMEM65, TMIGD3, TNF, TNNC1, TNNI1, TNNI2, TNNI3, TNNI3K, TNNT2, TPM1, TRDN, TRPA1, TRPC1, TRPM4, TRPV4, TTN, UCN, UTS2, UTS2B, UTS2R, VEGFA,
VEGFC, WNK1, WNK4, WWTR1, XCL2, YAP1, YES1, YWHAE, ZC3H12A, ZDHHC21, ZG16B, ZNHIT1

Exact source: GO:0003013
